Organism: Homo sapiens
Source: ChEA3 tissue library, endocrine glands
Content: genes co-expressed with the factor in samples of this tissue

Co-expressed genes (300):
IARS2P1, PCDHB16, CIAO3, RPSAP54, GSTO2, MCRIP1, RP11-297L17.6, RP11-648O15.1, ZNF971P, LIPC, RP11-126O22.1, RP11-344N17.12, RP11-366M4.15, RP11-430H12.2, CTD-2561J22.1, ZFP30, CTD-2575K13.6, AC002075.4, RP11-34P13.16, MEFV, HNRNPA1P42, RP11-478C6.1, ATP6V0CP3, LLNLF-176F2.1, YBX1P6,
SLC6A11, SPATA21, TMC1, RP11-887P2.3, RP11-226E21.4, FBXO4, FAM47E, PFN1P1, ZUP1, SLC25A18, GOLGA8R, CASTOR3P, TMEM11, SLC25A26, RD3, CHP2, CLLU1, CELP, RADX, STX2, PRDX2P1, RP11-100N21.1, TCEA1P2, ERMN, RBMY2FP,
DISP3, FBXO43, DNAI7, SLC6A16, CLEC1A, CCDC40, BCAS4, C1orf167, RP11-175B9.2, YBX1P10, FAH, RP11-52B19.10, MXI1, EEF1A1P14, PAM16, AC016712.1, MRPL22, KLHL35, IMPA2, ICOSLG, CCDC197, SLX1B, PTAFR, IZUMO2, C1orf105,
MRPL12, IGHVII-23-1, AHI1, KRT1, STRADB, SULT1C4, RP11-291L22.9, ZNF547, BAHD1, SMYD4, ZDHHC24, TKFC, PPP2R3B, ANKRA2, RP11-599B13.6, HNRNPA1P8, IFT122, MTND1P10, FTH1P5, RTKN2, KCNN1, WDR17, SCAPER, CPS1, CCL22,
RPSAP44, RPL21P134, SLC35E2A, SDCCAG8, ARPC1A, BTG3, MAP3K12, KLF3, DNAJA4, KIF19, ZNF483, GRM1, FTH1P21, ZNF347, CTD-2554C21.2, FNBP1P1, AAMDC, POLR2G, KLHDC1, ARHGEF9, C14orf39, CRX, KATNAL2, AMD1P4, MRPS11,
CHRNB4, CELF5, WNK4, C16orf95, AC019109.1, ZNF614, THAP2, CTB-50E14.5, COG4, DDX25, DHRS4L2, SLC27A5, BOLA2B, ADH4, RPS14P8, IQCC, SLC13A1, HEMGN, GFAP, ZNF764, GSTT4, RP11-544M22.13, RNF125, MCRIP2, PLEKHM3,
TOGARAM2, RP11-624J6.2, RILPL1, CEP135, GADD45GIP1, PLEKHJ1, PANO1, MR1, GLRX5, DDX55, SLC36A2, GRK4, SCAND1, FBXO7, FBXW8, ZNF737, LA16C-3G11.7, GMPR, CALM2P2, WDR83OS, COA4, AC069542.1, SELENOK, CLCC1, CICP27,
BOLA2, PGAM1P5, GTF2IP13, COQ6, HSP90AB3P, ZNF529, SACK1F, PIGX, TBC1D17, ZNF90, F2RL3, B3GAT3, AQP6, RUVBL1, ISCA1P1, PITHD1, PRDM15, PSME4, CYB5R5, ZNF266, ZC2HC1C, LAMTOR1, PRRT3, NFE2L2, AASS,
RP11-486A14.1, ZNF675, POMC, SNCA, LRRC37A, GARNL3, RP11-570G20.1, RPL7P44, SEPTIN7P2, PIGC, ZNF43, PRKN, HAUS1, SYT15, SLX1A, BKGD, HSPA12A, ZNF641, DCTN6, CMB9-22P13.1, SDHAF4, MICU2, CETN2, ZSCAN12, GNG4,
HBBP1, QRSL1, TAF7, C15orf40, PCDHGB8P, DACT3, C1orf50, OCIAD2, SFMBT1, MTHFD1P1, CLASP2, UQCRHL, TRMT6, LRRIQ1, RP11-1023L17.2, FGD4, FBXO36, CTC-260F20.3, YWHAQP5, AL513523.1, AL513523.2, ARID1A, PSMD10P2, EIF5AL1, SLC25A51,
MED12L, GVINP1, RP11-64C12.3, RAB36, XKRX, FTH1P16, RPL7P23, SLC2A1, GPLD1, MRPS5, RP11-252A24.2, MTND4P35, SMPD3, GRK3, KCNG1, RP11-34P1.1, SLC25A39, CC2D2A, SEPTIN1, VRTN, KLHDC4, RP11-96C23.11, ISCA1, GFOD2, MIMS2,
SIRAL2, RPL3P5, MT3, TBC1D32, PRKAB1, DSG3, ZNF280C, C18orf32, CFAP300, FUNDC2P2, FAM184B, RP11-974F13.5, SLC24A4, POTEG, CLCN3P1, C2orf78, KIAA1958, PHF7, ZNF286A, ZRSR2, RP11-361M4.1, RP11-455B2.9, THA1P, IGLV3-15, CFC1

Transcription factor: ZNF667 (zinc finger protein 667)
